cellular protein catabolic process (GO:0044257)
Caenorhabditis elegans, WormEnrichr library Coexpression Predicted GO Biological Process 2018

Set type: genes predicted for the term from their co-expression with genes already linked to it

Genes (199):
him-4, dpyd-1, mlc-2, kcc-2, slc-36.2, ltah-1.2, elo-2, zipt-2.1, cbl-1, oatr-1, asp-4, acox-1.5, cdr-2, dhcr-24, act-5, gly-5, pept-1, asp-5, apy-1, nhx-2, cpr-9, nspg-6, csq-1, slc-17.6, vha-12,
zip-3, adt-2, lon-1, catp-7, gta-1, amt-4, ech-5, hphd-1, pgp-3, fshr-1, srdh-1, lev-11, fat-6, nhx-8, kcc-1, snf-3, gpd-2, acox-1.6, C04E12.4, Y51A2D.13, men-1, aat-6, fat-2, hpd-1, W02B12.1,
Y32F6A.4, T16G12.1, spl-1, lipl-5, strt-10, Y47G6A.5, Y105C5A.24, acs-1, vha-16, pcp-2, AC3.5, lec-8, tnt-2, cnnm-2, aqp-7, cyp-33C9, nhr-8, bas-1, cept-1, sulp-7, cyp-35A2, inx-16, acox-1.4, pept-3, dhs-28,
cpr-6, pcp-4, gtl-1, ctsa-4.1, lfe-2, asp-3, bcat-1, R102.4, C18B2.5, bar-1, Y32F6B.1, trak-1, K07E3.4, elo-5, pod-2, srp-6, hyl-2, aman-3, R07E3.1, ctsa-1.2, lys-1, mrp-3, vha-6, alh-8, mlc-1,
cpz-2, asp-1, rhr-1, fat-4, ctsa-1.1, bckd-1B, tmem-135, asb-2, nkb-3, Y38F2AR.12, ldp-1, C49C3.9, lgmn-1, hacl-1, hrg-7, pcp-1, pgp-11, F35C8.5, itr-1, elo-3, vha-20, F19C7.2, sma-5, pbo-4, rpsa-1,
tdo-2, unc-27, cpr-5, elo-6, zipt-13, haao-1, vha-4, B0303.11, haf-9, Y32F6A.5, gcp-2.1, klf-1, erm-1, pmt-2, kat-1, R09F10.1, C01B10.3, cpr-4, daf-22, C38H2.2, asm-2, mxl-3, ctsa-2, gas-1, sptl-1,
gpd-3, pah-1, gcy-12, haf-4, cpna-1, smp-2, gba-1, pcp-3, nhr-80, catp-5, mans-2, K12H4.7, prdh-1, asp-2, asp-6, C14H10.3, aagr-2, C26B9.5, sma-10, abt-4, gba-4, aagr-1, pmt-1, ech-7, C31H5.6,
spp-5, Y7A5A.1, fbl-1, nas-37, got-1.2, Y16B4A.2, W03D8.8, abhd-3.2, F32H5.1, aldo-1, ctsa-3.1, alp-1, F56F10.1, osm-11, cyp-33C7, bli-3, Y51B9A.9, acl-7, nlp-40, ncr-1, fce-1, ctl-2, tpi-1, K02F3.2
